Organism: Danio rerio
Source: Alliance of Genome Resources curated wild-type expression
Aspect: zebrafish anatomy

Genes expressed here (1):
- th (tyrosine hydroxylase): (Hatching:Long-pec, immunohistochemistry) PMID:20017210; (Larval:Protruding-mouth, RNA in situ) PMID:22898306; 4 more

Structure: medial longitudinal catecholaminergic tract
CNS white matter tract, major catecholaminergic tract that originates in the diencephalon, passes the locus coeruleus and projects through the hindbrain into the spinal cord.  Dopaminergic neurons of the posterior tuberculum and lateral hypothalamus provide the predominant contribution to descending mlct projections.
Identifier: ZFA:0005341
Synonyms: medial longitudinal CA tract; mlct
Parent terms: is a white matter
